Glomerulocystic Kidney Disease
Homo sapiens, Harmonizome dataset DisGeNET Gene-Disease Associations

Link: https://www.disgenet.org/browser/0/1/0/C4020705
Set type: disease
Association: gene-disease associations curated from genetic association studies
Measurement: genetic association by data aggregation from genome-wide association and other genetic association studies

Genes (11):
- COL4A3 (collagen type IV alpha 3 chain)
- COL4A4 (collagen type IV alpha 4 chain)
- GLI2 (GLI family zinc finger 2)
- GLIS3 (GLIS family zinc finger 3)
- HNF1B (HNF1 homeobox B)
- KCNJ1 (potassium inwardly rectifying channel subfamily J member 1)
- MUC1 (mucin 1, cell surface associated)
- PKD2 (polycystin 2, transient receptor potential cation channel)
- SEC61A1 (SEC61 translocon subunit alpha 1)
- TAFAZZIN (tafazzin, phospholipid-lysophospholipid transacylase)
- UMOD (uromodulin)
